absent teeth
Rattus norvegicus, Rat Genome Database, Mammalian Phenotype annotations

absence of all of the bony structures of the upper and lower jaws used in mastication

Identifier: MP:0030610
Synonyms: anodontia; complete dental agenesis; complete tooth agenesis; edentulous; tooth aplasia; toothless
Parent terms: is a decreased tooth number

Genes whose perturbation gives this phenotype (2):
- Csf1 (colony stimulating factor 1): PMID:12379742
- Csf1r (colony stimulating factor 1 receptor): PMID:33450391
